Set: CHD1 19587682 ChIP-ChIP MESCs Mouse
Species: Mus musculus
Database: Enrichr library ChEA 2022
Study: PMID:19587682
Set type: target genes near binding peaks of a transcription factor in ChIP experiments
Resource: https://maayanlab.cloud/chea3/

Genes (626):
Cntf, Tm9sf2, Dpm2, Zbtb45, Golph3l, Acbd5, Fbxo9, Zbtb24, Ccdc77, Nol10, Dusp19, Fbxl12, Cep78, Nek7, Polr2k, Wdr4, Stoml1, Mcat, Anapc5, Mus81, Tmem69, Rpl3, Cdk5, Cox5a, Prrg2,
Tbrg1, Fdps, Tyw1, Rad21, Ccdc90b, Cyfip1, Pcgf2, Tmed1, Alg3, Snrpd3, Blcap, Map4k4, Pnrc1, Rab4b, Sec23a, Vps28, Dusp6, Acox1, Rplp1, Prpf4b, Sfxn4, Mybl2, Zwilch, Zdhhc12, Parn,
Skp2, Mrpl49, Metap1, Tspo, Igf2bp3, Tsc22d1, Map3k12, Med18, Nsun4, Timm8b, Eif3j1, Ercc3, Sh3bp4, Cbx7, Prdx1, E2f3, Ash2l, Zfand2b, Srebf2, Znrf2, Mbd3, Tcf4, Tfg, Tbce, Ergic2,
Ifitm2, Prss8, Mif, Trim37, Cyp20a1, Hif1an, Timm9, Ddx42, Tgif1, Ndufs6, Cdc26, Zbtb37, Smndc1, Slc10a3, Arid3b, Ptpn21, Rttn, Utf1, Sugt1, Rpe, Tjap1, Mon2, Mmachc, Arhgef18, Zfp91,
Rbm3, Zkscan5, Gadd45a, Gart, Nipa2, Pspc1, Ercc6l, Ptbp1, Usp53, Ralgps2, Fem1c, Fyttd1, Ift80, Cenpa, Eif4g2, Hmgcr, Clk1, Idi1, Spcs3, Prpf38b, Smug1, Btf3l4, Ddx59, Pop4, Vdac3,
Huwe1, Flad1, Zbed3, Cbll1, Phc1, Bcar3, Grhpr, Dld, Ndufa12, Klhl28, Tmem161b, Rangrf, Snx11, Mrpl52, Stard4, Ube2s, Rps26, Poln, Uchl1, Tmed9, Hint1, Gosr2, Zfp64, Hexim1, Rps27a,
Nub1, Timeless, Akap1, Rap2a, Rpusd2, Gla, Ap1g1, Trim28, Wdr1, Kpna3, Ing1, Mutyh, Med1, Klf7, Rpl21, Asxl2, Rfesd, Gpr19, Nfatc3, Ttc27, Bbs2, Gprasp1, Rpgrip1, Gnb2, Las1l,
Gzf1, Git2, Cdca8, Brd8, Sumo2, B4galt3, Coq7, Gtf3c6, Drg1, Rras2, Atp6v1a, Park7, Hint3, Rad51ap1, Opn3, Zbtb41, Clptm1, Cacnb1, Anapc13, Ldlr, Riok2, Bnip3l, Impa2, Nap1l4, Cdc123,
Tmem135, Ppp2r5a, Tmem106a, Nup54, Psma1, Stk40, Etfb, Pno1, Nfatc4, Snap23, Arl4a, Slc25a40, Rnf181, Sclt1, Pcna, Klhdc9, Psmb3, Ncaph2, Vamp1, Apbb3, Tpp1, Cetn3, Vamp4, Eif5b, Tmem183a,
Lck, Coxfa4, Mars2, Ywhag, Tpk1, Ccdc97, Psmb7, Etv1, Map4k1, Cep63, Opa3, Rps12, Iscu, Stard3nl, R3hdm1, Mrps33, Fntb, Dpf2, Uqcrfs1, Raly, Nupr1, Tmem33, Nosip, Arhgap11a, Ube2b,
Usp5, Uqcrh, Hsd17b7, Ppp1r10, Phf20, Mrps21, Gcdh, Nsun6, Cdc25c, Armcx1, Mtmr3, Ltbp4, Ndufa9, Alg11, Eif2d, Ube2d2a, Vbp1, Srgap2, Lats2, Kntc1, Rpl23, Snx4, Pdcd2, Hsd17b11, Ofd1,
Nasp, Tle4, Rpl4, Tfpt, Gpx7, Tmem126b, Kif5b, Arcn1, Alg8, Capns1, Gtf2a1, Prpf31, Ints3, Cwf19l2, Cct8, Fut2, Sfi1, Dnajc1, Klhl20, Fgd1, Fanca, Gcnt2, Cds2, Ube2v1, Emp3,
Rpl19, Iars2, Syngr1, Rnf5, Atf2, Ier2, Rrm2, Cbl, Psen1, Ptrh2, Pfdn1, Wdr53, Slc25a25, Rrs1, Ndufa5, Pou2f1, Ppp1r15b, Pif1, Ppp2r1a, Mif4gd, Stat1, Dmtf1, Cdc37l1, Cbx5, Eif1,
Itm2b, Ccdc60, Incenp, Slc67a2, Azin1, Rps3, Ppil3, Stip1, Ythdf2, Bud31, Rpl27a, Zc3h13, Brwd1, Ddb1, Map2k5, Gcsh, Slc44a1, Phf12, Ankfy1, Nde1, Mbnl2, Tbl1xr1, Gabpb2, Dnaja2, Spag7,
Gjb3, Mynn, Zscan10, Akap3, Txnip, Cspp1, Pogz, Nxt1, Trim13, Kpna4, Immp1l, Ipo13, Wasf2, Sec24c, Psma6, Gm2a, Sox2, Hap1, Usp16, Xrcc5, Abcb8, Lrrc27, Ndufb8, Rpusd4, Psme4,
Tbl2, Csnk1a1, Abhd1, Klf1, Hdhd2, Snrpa, Kif20a, Xab2, St6galnac2, Fancb, Psmc5, Epha7, Arl5a, Mybl1, Prr14, Prkci, Tarbp2, Tspan31, Ccdc127, Dbt, Tmsb4x, Cstf3, Cdc14a, Hmg20a, Yars2,
Asph, Wipf2, Trappc3, Lsm12, Taf12, Wbp11, G6pc3, Tceal8, Txndc9, Ngdn, Cfl1, Polr3k, Ptcd3, Bcas3, Cul4b, Nf2, Mrps18b, Pex3, Zswim3, Tmem160, Mpst, Ttc23, Dhps, Tmem45a, Wdr55,
Irf2bp1, Dgka, Rnf146, Tial1, Rfx1, Pdia4, Trappc1, Rps9, Mbd3l1, Ftsj1, Ogg1, Slc12a6, Snrpd2, Xpo4, Rbmx, Ckap2l, Krcc1, Timm23, Ube2t, Ccng1, Ppp1ca, Ogt, Ppp1r12b, Rpl37, Nif3l1,
Cnot4, Tsen34, Pole2, Wdr13, Ccnb1, Lig3, Yipf5, Aktip, Ddx24, Mrpl24, Glg1, Sephs1, Clpx, Ankrd13a, Kcmf1, Alkbh6, Mtf2, Lrpap1, Lsg1, Hax1, Ndufb3, Gtpbp10, Tmem106b, Insl6, Rif1, Aaas,
Txndc12, Arl5b, Vkorc1l1, Fdft1, Gpr108, Rps17, Cdca3, Dnajc12, Eif2ak3, Cd2bp2, Vamp3, Mrpl50, Tdrd3, Slc3a2, Lsm4, Cklf, Gclm, Ece2, Creld1, Gtf2f1, Gna12, Chek2, Coq3, Ccnc, Taf13,
Pih1d1, Kpna2, Pigm, Hes1, Rpl31, Mrpl27, Rpap1, Lrrc34, Bcl7b, Ank3, Pabpc1, Hspa4, Ndufs8, Luzp1, Sart3, Xpnpep1, Aph1a, Thap7, Tnrc6b, Gspt1, Med6, Appl1, Npepps, Slc25a39, Tesk2,
Smyd1, Otud7b, Trim27, Mrpl1, Tle1, Ufc1, Hirip3, Spty2d1, Homer1, Hsd17b12, Traf7, Ctsl, Clta, Ints10, Acin1, Hook1, Ppp1cb, Slc2a3, Toe1, Axin1, Fbxo46, Rpl32, Actr3, Bpnt1, Rpa2,
Sh3bp5l, Ccdc32, Rpl34, Anapc4, Zranb2, Poldip3, Arl6, Gpbp1l1, Bfar, Nfatc2ip, Slc7a7, Gsta4, Ppm1g, Atp6v0d1, Rnaseh1, Wdr19, Paip2b, Tmem177, Mgrn1, Rps7, Zdhhc5, Pus3, Suv39h2, Mrpl36, Tmem19,
Myl4, Psmd5, Alg14, Rmnd1, Ndel1, Usp1, Mbtps1, Acp1, Bcdin3d, Agpat1, Tomm7, Spp1, Rnf4, Tnks, Trnt1, Taf6, Msh6, Rpl10, Nup85, Lrrc28, Rad51, Ei24, Rpl7, Ep300, Zwint,
Pml, Tmed10, Ftsj3, Serpini1, Chmp7, Fem1b, Birc2, Atp6v0a1, Trim24, Lipt1, Ndufc1, Prpf3, Fkbp2, Ccdc47, Rsrc2, Dido1, Eif3k, Tbc1d10c, Cnot6, Creb3l2, Eif4enif1, Rnpc3, Serbp1, Vasp, Apoe
